Organism: Homo sapiens
Source: GenCC gene-disease validity submissions

Genes (1):
- TDRD9 (tudor domain containing 9): limited (autosomal recessive, Ambry Genetics); strong (autosomal recessive, Labcorp Genetics (formerly Invitae)) PMID:20059948 PMID:28536242

Disease: spermatogenic failure 30
Identifier: MONDO:0020851
